cataract 7
Rattus norvegicus, Rat Genome Database disease ontology annotations

A cataract that has material basis in variation in the region 17q24.

Identifier: DOID:0110260
Synonyms: cataract 7, cerulean type; CCA1; cerulean cataract; congenital cataract, blue dot type 1; congenital cataract, cerulean type 1; CTRCT7
Parent terms: is a autosomal dominant disease; is a cataract
Evidence codes: ISO sequence orthology

Genes annotated directly (2):
- Crybb2 (crystallin, beta B2): ISO from CTD PMID:9158139
- Crygd (crystallin, gamma D): susceptibility, ISO PMID:12676897
